Organism: Danio rerio
Source: ZFIN single-gene phenotypes, by affected structure or process
Aspect: zebrafish anatomy
Further genes annotated only to more specific terms: 1836

Genes whose perturbation gives this phenotype (7):
- npas4l (neuronal PAS domain protein 4 like): (decreased distribution) npas4l<bns59/bns59> ZDB-PUB-160716-21; (decreased amount) npas4l<bns59/bns59> ZDB-PUB-160716-21
- hspg2 (heparan sulfate proteoglycan 2): (morphology) WT + MO3-hspg2 ZDB-PUB-080429-1; (morphology) WT + MO1-hspg2 ZDB-PUB-080429-1
- kras (KRas proto-oncogene, GTPase): (nucleate erythrocyte absent) WT + MO2-kras ZDB-PUB-080825-27; (nucleate erythrocyte absent) WT + MO1-kras ZDB-PUB-080825-27
- lpar1 (lysophosphatidic acid receptor 1): (non-functional) AB + MO1-lpar1 ZDB-PUB-080714-11; (morphology) y1Tg + MO1-lpar1 ZDB-PUB-080714-11
- med23 (mediator complex subunit 23): (hypertrophic) zn1Tg + MO2-med23 ZDB-PUB-120927-24; (hypertrophic) zn1Tg + MO1-med23 ZDB-PUB-120927-24
- tmem33 (transmembrane protein 33): (lacks all parts of type vascular lymphangioblast) hu5333Tg; y1Tg + MO1-tmem33 + MO2-tmem33 ZDB-PUB-190215-8; (lacks all parts of type vascular lymphangioblast) sh512Tg; y1Tg + CRISPR1-tmem33 + CRISPR2-tmem33 ZDB-PUB-190215-8; (lacks all parts of type thoracic duct) hu5333Tg; y1Tg + MO1-tmem33 + MO2-tmem33 ZDB-PUB-190215-8
- cited2 (Cbp/p300 interacting transactivator with ED-rich tail 2): (morphology) AB + MO1-cited2 ZDB-PUB-190807-2; (morphology) AB + MO2-cited2 ZDB-PUB-190807-2; (morphology) AB + MO1-cited2 + MO2-cited2 ZDB-PUB-190807-2

Phenotype: cardiovascular system
Anatomical system that functions in circulation and  has as its parts the heart and vasculature. The lymphatic system is considered part of the cardiovascular system.
Identifier: ZFA:0000010
Parent terms: is a anatomical system
Child terms with annotated genes: heart primordium (53); heart (1122); heart rudiment (27); primitive heart tube (27); heart tube (203); lymphatic system (89); primordial vasculature (23); vasculature (813); proepicardial cluster (4)
